# Peeling of skin

Organism: Homo sapiens
Source: DisGeNET, all sources
Class: Finding

Score 0.1 to 0.3 (21):
CAST, CDSN, CSTA, KIF11, KRT1, KRT10, LMNA, ELOVL4, SULT2B1, TGM1, OSMR, TGM5, MPDU1, ZMPSTE24, SAMHD1, MBTPS2, PPP2R3C, CARD14, DCAF17, CARMIL2, RNF168

UMLS: C0237849
